# SU-014813

Organism: Homo sapiens
Source: Harmonizome dataset DGIdb Drug Targets 2026
Set type: drug
Association: protein-drug associations by data aggregation and curation
Measurement: association by data aggregation

Genes (7):
PDGFRA, FLT4, FLT1, PDGFRB, KIT, KDR, FLT3

Link: https://dgidb.org/results?searchType=drug&searchTerms=SU-014813
